# transient neonatal diabetes mellitus 1

Organism: Rattus norvegicus
Source: Alliance of Genome Resources disease annotations
Evidence codes: IEA electronic annotation

A transient neonatal diabetes mellitus that has material basis in overexpression of the paternal allele of the imprinted locus at chromosome 6q24, which contains only 2 expressed genes, PLAGL1 and HYMAI.

Associated genes (1):
- Zfp57 (zinc finger protein 57): implicated via orthology, IEA based on ZFP57 (Hsa)

Identifier: DOID:0061173
Synonyms: 6q24-related diabetes mellitus; 6q24-related transient neonatal diabetes mellitus; 6q24-Tndm; TNDM1; TNDM type 1
Parent terms: is a transient neonatal diabetes mellitus
